Organism: Mus musculus
Source: miEAA, GO Annotations indirect mature

microRNAs (209):
mmu-let-7b-5p mmu-let-7d-5p mmu-miR-10a-3p mmu-miR-10a-5p mmu-miR-10b-5p mmu-miR-1187 mmu-miR-1192 mmu-miR-1195 mmu-miR-1198-5p mmu-miR-1199-5p mmu-miR-122-5p mmu-miR-124-3p mmu-miR-125a-3p mmu-miR-125b-5p mmu-miR-1264-3p mmu-miR-126a-3p mmu-miR-129-1-3p mmu-miR-129-2-3p mmu-miR-129-5p mmu-miR-1298-5p mmu-miR-1306-5p mmu-miR-132-3p mmu-miR-133a-3p mmu-miR-134-5p mmu-miR-136-5p
mmu-miR-138-5p mmu-miR-140-5p mmu-miR-141-3p mmu-miR-145a-5p mmu-miR-148a-3p mmu-miR-148b-3p mmu-miR-149-5p mmu-miR-152-3p mmu-miR-155-5p mmu-miR-15a-5p mmu-miR-16-5p mmu-miR-17-5p mmu-miR-181a-5p mmu-miR-183-5p mmu-miR-185-5p mmu-miR-1896 mmu-miR-1903 mmu-miR-1904 mmu-miR-1905 mmu-miR-1943-5p mmu-miR-1946b mmu-miR-1950 mmu-miR-195a-5p mmu-miR-196a-5p mmu-miR-196b-5p
mmu-miR-199a-3p mmu-miR-199a-5p mmu-miR-199b-3p mmu-miR-19b-3p mmu-miR-1a-3p mmu-miR-200a-3p mmu-miR-200b-3p mmu-miR-200c-3p mmu-miR-203-3p mmu-miR-204-5p mmu-miR-206-3p mmu-miR-207 mmu-miR-20a-5p mmu-miR-210-3p mmu-miR-211-5p mmu-miR-212-3p mmu-miR-2136 mmu-miR-216b-5p mmu-miR-21a-3p mmu-miR-21a-5p mmu-miR-22-3p mmu-miR-223-3p mmu-miR-23a-3p mmu-miR-23b-3p mmu-miR-24-3p
mmu-miR-26a-5p mmu-miR-27a-5p mmu-miR-2861 mmu-miR-290a-5p mmu-miR-292a-5p mmu-miR-297a-5p mmu-miR-297b-5p mmu-miR-297c-5p mmu-miR-29a-3p mmu-miR-29b-3p mmu-miR-29c-3p mmu-miR-301b-3p mmu-miR-3059-5p mmu-miR-3064-5p mmu-miR-3065-5p mmu-miR-3071-5p mmu-miR-3076-5p mmu-miR-3082-5p mmu-miR-3085-3p mmu-miR-3087-3p mmu-miR-3089-5p mmu-miR-3097-3p mmu-miR-3097-5p mmu-miR-3098-3p mmu-miR-30a-5p
mmu-miR-30c-5p mmu-miR-30d-5p mmu-miR-30e-5p mmu-miR-31-5p mmu-miR-3100-3p mmu-miR-3105-3p mmu-miR-3105-5p mmu-miR-320-3p mmu-miR-324-3p mmu-miR-327 mmu-miR-329-3p mmu-miR-335-3p mmu-miR-335-5p mmu-miR-339-5p mmu-miR-340-5p mmu-miR-343 mmu-miR-344d-3p mmu-miR-344e-3p mmu-miR-344f-3p mmu-miR-344g-5p mmu-miR-3473a mmu-miR-3473c mmu-miR-34a-5p mmu-miR-34b-5p mmu-miR-34c-5p
mmu-miR-362-3p mmu-miR-362-5p mmu-miR-375-3p mmu-miR-376b-3p mmu-miR-377-3p mmu-miR-380-3p mmu-miR-381-3p mmu-miR-410-3p mmu-miR-425-5p mmu-miR-429-3p mmu-miR-448-3p mmu-miR-449a-5p mmu-miR-449b mmu-miR-449c-5p mmu-miR-451a mmu-miR-452-5p mmu-miR-466a-5p mmu-miR-466d-5p mmu-miR-466e-5p mmu-miR-466f-3p mmu-miR-466h-5p mmu-miR-466i-3p mmu-miR-466i-5p mmu-miR-466j mmu-miR-466k
mmu-miR-466l-5p mmu-miR-466m-3p mmu-miR-466m-5p mmu-miR-466n-5p mmu-miR-466o-3p mmu-miR-466p-5p mmu-miR-466q mmu-miR-467f mmu-miR-471-3p mmu-miR-484 mmu-miR-488-3p mmu-miR-493-3p mmu-miR-495-3p mmu-miR-497a-5p mmu-miR-503-5p mmu-miR-5101 mmu-miR-511-3p mmu-miR-511-5p mmu-miR-5110 mmu-miR-5125 mmu-miR-5135 mmu-miR-539-5p mmu-miR-541-5p mmu-miR-542-3p mmu-miR-546
mmu-miR-547-3p mmu-miR-590-3p mmu-miR-615-5p mmu-miR-664-3p mmu-miR-665-3p mmu-miR-668-3p mmu-miR-669b-5p mmu-miR-669f-3p mmu-miR-669i mmu-miR-669j mmu-miR-669m-5p mmu-miR-684 mmu-miR-692 mmu-miR-696 mmu-miR-706 mmu-miR-709 mmu-miR-713 mmu-miR-717 mmu-miR-741-3p mmu-miR-758-3p mmu-miR-759 mmu-miR-760-5p mmu-miR-7a-1-3p mmu-miR-7a-2-3p mmu-miR-7a-5p
mmu-miR-7b-5p mmu-miR-804 mmu-miR-873a-5p mmu-miR-876-5p mmu-miR-881-3p mmu-miR-882 mmu-miR-883a-3p mmu-miR-883b-3p mmu-miR-9-5p

microRNA set: response to xenobiotic stimulus (GO:0009410)
